RBL1 (RB transcriptional corepressor like 1)
Homo sapiens, TFLink, small- and large-scale evidence

Targets (45):
- AGBL5 (AGBL carboxypeptidase 5)
- ANGPTL6 (angiopoietin like 6)
- AVEN (apoptosis and caspase activation inhibitor)
- BCAR3 (BCAR3 adaptor protein, NSP family member)
- BRCA1 (BRCA1 DNA repair associated)
- CCDC107 (coiled-coil domain containing 107)
- CCNA2 (cyclin A2)
- CD274 (CD274 molecule)
- CSTPP1 (centriolar satellite-associated tubulin polyglutamylase complex regulator 1)
- CTCF (CCCTC-binding factor)
- FBXO31 (F-box protein 31)
- FBXO45 (F-box protein 45)
- GTF3C3 (general transcription factor IIIC subunit 3)
- H2AC4 (H2A clustered histone 4)
- H4C1 (H4 clustered histone 1)
- KNL1 (kinetochore scaffold 1)
- LARS2 (leucyl-tRNA synthetase 2, mitochondrial)
- LDHA (lactate dehydrogenase A)
- LTA4H (leukotriene A4 hydrolase)
- MAP1LC3B (microtubule associated protein 1 light chain 3 beta)
- MPDZ (multiple PDZ domain crumbs cell polarity complex component)
- MYC (MYC proto-oncogene, bHLH transcription factor)
- NDST2 (N-deacetylase and N-sulfotransferase 2)
- NDUFS7 (NADH:ubiquinone oxidoreductase core subunit S7)
- PARP2 (poly(ADP-ribose) polymerase 2)
- PBK (PDZ binding kinase)
- PDS5B (PDS5 cohesin associated factor B)
- PLEKHG2 (pleckstrin homology and RhoGEF domain containing G2)
- POLG (DNA polymerase gamma, catalytic subunit)
- POLR3E (RNA polymerase III subunit E)
- PRMT5 (protein arginine methyltransferase 5)
- PSMB3 (proteasome 20S subunit beta 3)
- RNASE11 (ribonuclease A family member 11 (inactive))
- RNF138 (ring finger protein 138)
- RPS20 (ribosomal protein S20)
- RTTN (rotatin)
- SACM1L (SAC1 like phosphatidylinositide phosphatase)
- SMARCC2 (SWI/SNF related BAF chromatin remodeling complex subunit C2)
- STX16 (syntaxin 16)
- STX16-NPEPL1 (STX16-NPEPL1 readthrough (NMD candidate))
- TFDP1 (transcription factor Dp-1)
- USP12 (ubiquitin specific peptidase 12)
- WDR53 (WD repeat domain 53)
- WIZ (WIZ zinc finger)
- ZNF839 (zinc finger protein 839)
